Organism: Mus musculus
Source: singleCellBase
Tissue: Intestine

Markers, PMID 31848709 (4):
Cd68, Iba1, Itgam, Ptprc

Cell type: Surface cells, Intestine
Papers: Macrophage-tumor cell interaction promotes ATRT progression and chemoresistance
